Organism: Homo sapiens
Source: ChEA3 tissue library, ovary
Content: genes co-expressed with the factor in samples of this tissue

Co-expressed genes (300):
OR51V1, NT5DC4, RPS3AP14, RP11-379B18.1, RP11-768G7.1, PSG10P, DQX1, CTD-2290C23.1, RP11-115P21.1, OR2AG2, RP11-164H5.1, GAD1, RPL7L1P11, RP11-388G3.1, MYF5, RP11-22C8.1, LLPAC-136A2.1, TBC1D28, OR52A1, FKBP4P6, IGHVII-53-1, MTATP6P17, PLA2G12AP2, RPL7L1P12, DRAXINP1,
ELOCP3, AC024082.3, RBM22P7, RPL34P27, RP11-747H12.3, RP11-266I3.8, RP11-97F8.1, AC007279.2, RPL19P1, RP1-315G1.1, MTND1P3, CTD-2501B8.5, SLC2A7, ATP5MGP2, RP11-1100L3.4, GHC-1077H7.2, OSBPL9P4, C20orf173, MTCYBP24, RBM22P6, RP11-521C20.1, RP11-701P16.3, RP11-443I9.1, RPL7P25, SRSF10P1,
RP11-478C6.1, ADH7, OR2S2, PLK4, VDAC1P8, UBE2V1P9, CRYBA4, CCT7P1, IL27, SLN, USP12PY, OR8B9P, RP11-337A23.5, AC006987.6, DPY19L2P4, MTND2P5, SMARCE1P3, GPR4, LRRC37A9P, PSMD10P2, RP11-819M15.1, SULT1C5P, MTND4P21, CTC-458A3.1, UBE2F-SCLY,
RBMS2P1, RPS7P11, RP11-159H20.3, SLC7A15P, FGF1, SIRAL2, AICDA, AC003045.1, RP4-801G22.3, DMRTC1, RP11-14I17.1, FAM181B, PJVK, CIR1P1, OR1J2, KRT18P27, OR2B6, NF1P4, FUT1, CDH10, AC006026.1, HMGA1P2, TYR, LSG1, RP1-309K20.6,
CDK5R2, INSL6, GNGT1, CCDC102B, DYDC1, RPSAP33, RP11-820K3.3, RP11-1021N1.1, SERPINA2, MKRN9P, RP11-449L13.2, TUBB8P2, ELFN2, RP11-123K3.4, DMP1, OSTCP2, RP11-472B18.1, SPACA7, AGGF1P8, DDX6P2, TRIM73, MYL7, LHX3, MPHOSPH9, IP6K2,
AC005102.1, CCNHP1, RP11-632K21.3, PNLIP, SULT1E1, TRPV6, STK31, ENPP7P8, DMRTC1B, CTD-3092A11.3, TEKT3, RPL21P135, RP1-131F15.2, ATCAY, MTND5P1, GML, RP11-182N22.7, C12orf42, CCR6, PQBP1, RP11-471G13.5, ENPP7P2, RPL7AP60, BTN2A3P, PRSS42P,
CTC-559E9.6, CHST8, SIX2, SLC32A1, OR2G3, AURKC, RP11-551L14.8, EEF1DP3, C15orf61, OLA1P2, NLRP2B, CAMKV, AC063976.7, LINC02898, SMAD1, RBBP8P1, GRIK1, FAM133DP, CCNB3, EFTUD2, RP1-40G4P.1, CLEC1A, NPHS1, LYPD4, RP11-362F19.2,
ZNF781, PRAMEF14, DRC11L, TUBB8P9, ARIH2P1, HSD3BP4, PRAMEF34P, HMGB1P8, MAGEB18, RAPGEF6, ABCC13, BPTF, ZNF536, CADM1, EDA2R, KHDC1L, RP11-424C20.2, FOXP2, ADAMTS16, GUSBP8, OPALIN, RP11-403D15.1, SPMIP5, AC002310.17, C1orf50,
CTC-559E9.12, RP11-128A6.3, GCNT4, PKP1, OR7E4P, GNRHR, U51561.1, RP11-136I13.1, TBXA2R, CORO2B, POPDC2, RPL34P1, NRBF2P4, TRBV29-1, ZCWPW2, CEP126, RADIL, CASP4, RALYL, KLF14, RP11-358L22.2, FTHL17, RP11-629O19.1, KRT8P39, AF186192.5,
CTD-2228K2.1, C1GALT1P2, RBMX2, CTB-23I7.3, RP11-1134I14.2, DBF4B, SLC25A6P3, TMEM163, PES1P2, LRRIQ4, SPEF1, RXRG, ARL11, HTR7P1, RP11-589F4.2, STOML1, OLAH, RBMX2P5, MTF1, SEPTIN10P1, NBR2, ZNF404, ZNF233, USP26, WDR87,
ENKUR, RP11-536P16.5, AC006033.22, HOXA6, LIAS, RSPH10B2, SMC1B, TMC2, CIP2A, MKRN4P, CRYZP2, UNC119B, RP13-88F20.1, EFCAB8, BICRA, RP11-219A15.1, CTD-2311M21.2, AC092641.2, AP000705.6, MRRFP1, NKX6-1, PRPF38AP2, MS4A6E, HNRNPA1P6, MYO5BP2,
RP11-728L1.1, RP11-360K13.2, RP11-618I10.2, RP11-286B5.1, HMGB3P4, RP3-407E4.4, MARK2P13, ZC3H12B, RP1-217P22.2, HMGB1P1, MYO3B, CTD-3107M8.1, RP11-561N12.5, TMIGD2, RP11-621H8.2, RP3-476K8.4, FNTAP1, RP11-66N5.2, NFYAP1, SOX30, NFXL1, CCL17, KDM5D, TCEA1P4, EIF4A2P1

Transcription factor: PRDM8 (PR/SET domain 8)
